Cell type: DLIT_149, allen brain
Species: Homo sapiens
Database: Human Reference Atlas ASCT+B tables
Located in: cerebral cortex
Organ: allen brain
References: Siletti, Kimberly et al. 2022. "Transcriptomic diversity of cell types across the adult human brain." bioRxiv. https://doi.org/10.1101/2022.10.12.511898; https://doi.org/10.1101/2022.10.12.511898

Gene markers (5):
- RP11-191L9.4
- CTD-2050E21.2
- TESPA1 (thymocyte expressed, positive selection associated 1)
- THEMIS (thymocyte selection associated)
- LINC00343 (long independently transcribed non-coding RNA 343)
